Set: sumo
Species: Homo sapiens
Database: Harmonizome dataset GeneRIF Biological Term Annotations
Set type: biological term
Association: gene-biological term associations from literature-supported statements describing functions of genes
Measurement: association by literature curation

Genes (116):
NPM1, MRE11, BRCA1, GTF2IRD1, EDN1, HSF2, MUL1, ELK1, IRF7, SENP1, SP3, UIMC1, ATF3, USP25, IKBKG, CREBBP, NSMCE2, RIGI, KCNK1, CASP8AP2, SENP6, RANBP2, TP63, NBN, TOPORS,
MAPK8, HNRNPK, UBA2, SMC5, RALGAPA1, PCNA, SENP5, SENP7, ERCC1, TCERG1, PIAS1, APP, ATXN1, YY1, IRF3, HDAC1, TANK, HERC2, ESR1, TP53, BCL11B, RNF4, PIAS2, AR, TNFSF13,
CDKN2A, TAB2, SATB1, ATF7IP, RWDD3, LMNA, SAE1, EIF2AK2, NR3C2, CBX2, MBD1, GATA2, MSX1, KDM5B, SRSF1, PTEN, IRF8, CDCA8, CHFR, KHDRBS1, SUMO2, RNF8, CCND1, PML, FGL1,
EGR2, SENP2, TRIM5, TDP1, ETV5, THRB, THRA, HDAC4, SHMT1, ZNF451, AURKB, SENP3, AIMP2, UBE2I, CETN2, PAX8, PIAS3, SMC6, BHLHE40, DEFB104A, TRIM7, XRCC4, CBX4, BACE1, CAV3,
MAPKAPK2, DAXX, HSPB1, SLX4, HIPK2, SUMO3, NFKB1, NCOA3, TAF5, DDX5, PSIP1, NR3C1, SUMO1, PIAS4, MYB, MTF1
